Organism: Nakaseomyces glabratus CBS 138
Source: Gene Ontology annotations
Aspect: molecular function
Evidence codes: IEA electronic annotation

Genes annotated directly (1):
- CAGL0K03971g: enables, IEA

GO term: membrane protein dislocase activity
The activity of removing a protein from a membrane, by binding to a transmembrane helical fragment of a tail-anchored protein and releasing it from the the hydrophobic region of one or both lipid bilayers. The reaction is driven by ATP hydrolysis.
Identifier: GO:0140567
Parent terms: is a protein carrier activity; is a ATP-dependent activity
